SLC27A6 (Homo sapiens): relations recorded in curated interaction databases

SLC27A6 interacts with ARMC6 (BioGRID) [PMID 33961781]; ATP6V0D1 (IntAct/BioGRID) [PMID 28514442, 33961781]; BTNL9 (BioGRID) [PMID 33961781]; C3orf52 (BioGRID) [PMID 33961781]; CD1B (BioGRID) [PMID 26186194]; CFTR (IntAct) [PMID 31324722]; CHD3 (BioGRID/HPRD) [PMID 16169070]; CIB2 (BioGRID) [PMID 33961781]; CUTC (BioGRID/HPRD) [PMID 16169070]; ELAVL1 (BioGRID) [PMID 19322201]; EVA1C (IntAct/BioGRID) [PMID 26186194, 28514442, 33961781]; HFE (BioGRID) [PMID 33961781]; HLA-B (BioGRID) [PMID 33961781]; HLA-DMB (BioGRID) [PMID 33961781]; HLA-DQA1 (BioGRID) [PMID 26186194, 33961781]; IGHM (BioGRID) [PMID 33961781]; ISLR (BioGRID) [PMID 33961781]; KCNA2 (BioGRID) [PMID 33961781]; KCNA5 (IntAct/BioGRID) [PMID 28514442, 33961781]; KCNMB3 (BioGRID) [PMID 33961781]; KLRD1 (BioGRID) [PMID 33961781]; LGR4 (BioGRID) [PMID 33961781]; LINGO1 (BioGRID) [PMID 33961781]; LRRC15 (IntAct/BioGRID) [PMID 28514442, 33961781]; LRRC55 (BioGRID) [PMID 33961781].
SLC27A6 interacts with MINDY2 (BioGRID) [PMID 26186194]; NKAIN1 (BioGRID) [PMID 33961781]; NPM1 (IntAct/BioGRID) [PMID 30021884]; OPALIN (BioGRID) [PMID 33961781]; PAEP (BioGRID) [PMID 33961781]; PCDHA8 (BioGRID) [PMID 33961781]; PCDHB6 (BioGRID) [PMID 33961781]; PCDHGB2 (BioGRID) [PMID 33961781]; PCDHGB4 (IntAct/BioGRID) [PMID 28514442, 33961781]; PCDHGB5 (BioGRID) [PMID 33961781]; PCDHGC4 (BioGRID) [PMID 33961781]; PIGH (BioGRID) [PMID 33961781]; PMEL (IntAct/BioGRID) [PMID 28514442, 33961781]; RACK1 (BioGRID/HPRD) [PMID 16169070]; RAMP3 (BioGRID) [PMID 33961781]; RARA (BioGRID) [PMID 30021884]; SLAMF1 (BioGRID) [PMID 26186194]; SLC22A9 (BioGRID) [PMID 33961781]; TMED7 (BioGRID) [PMID 33961781]; TMEM59 (BioGRID) [PMID 33961781]; TMEM62 (HPRD) [PMID 16169070]; TNFRSF10C (BioGRID/HPRD) [PMID 16169070]; TSPAN17 (BioGRID) [PMID 33961781]; TTC4 (IntAct/BioGRID) [PMID 28514442, 33961781]; TTYH1 (BioGRID) [PMID 33961781].
SLC27A6 interacts with UST (IntAct/BioGRID) [PMID 28514442, 33961781]; VIM (BioGRID/HPRD) [PMID 16169070]; WDR41 (IntAct/BioGRID) [PMID 28514442, 33961781]; ZNRF4 (IntAct/BioGRID) [PMID 28514442, 33961781].